# REACTOME_SODIUM_COUPLED_PHOSPHATE_COTRANSPORTERS

Organism: Mus musculus
Source: MSigDB 2026.2.Mm, Reactome pathways

Sodium-coupled phosphate cotransporters

Members (6):
- Slc34a2 (solute carrier family 34 (sodium phosphate), member 2)
- Slc20a1 (solute carrier family 20, member 1)
- Slc20a2 (solute carrier family 20, member 2)
- Slc34a3 (solute carrier family 34 (sodium phosphate), member 3)
- Slc17a1 (solute carrier family 17 (sodium phosphate), member 1)
- Slc34a1 (solute carrier family 34 (sodium phosphate), member 1)

Exact source: R-MMU-427652
